# tryptophan degradation III (eukaryotic)

Organism: Mus musculus
Source: MouseCyc, ConsensusPathDB

Genes (10):
- Afmid (arylformamidase)
- Acat1 (acetyl-Coenzyme A acetyltransferase 1)
- Ido1 (indoleamine 2,3-dioxygenase 1)
- Ogdh (oxoglutarate (alpha-ketoglutarate) dehydrogenase (lipoamide))
- Haao (3-hydroxyanthranilate 3,4-dioxygenase)
- Acat2 (acetyl-Coenzyme A acetyltransferase 2)
- Acmsd (amino carboxymuconate semialdehyde decarboxylase)
- Kmo (kynurenine 3-monooxygenase)
- Kynu (kynureninase)
- Tdo2 (tryptophan 2,3-dioxygenase)
